ZNF276 (zinc finger protein 276)
Homo sapiens, ChEA3 tissue library, adipose

Content: genes co-expressed with the factor in samples of this tissue

Co-expressed genes (300):
ARHGEF1, NBEAL2, TUBGCP6, GIGYF1, CORO7, MYO15B, LENG8, SNRNP70, MLLT6, ARHGAP4, GRK2, AKAP17A, ARHGAP27, MAN2C1, MAPK8IP3, TMC6, TAF1C, PRKD2, ZMIZ2, ENGASE, TNS2, EXD3, MAP3K11, DENND4B, INPP5E,
SIN3B, ARHGAP45, CDK10, MAP3K6, TBCD, SFSWAP, TSC2, NEIL1, MBD6, PNPLA7, ARRDC1, SCARF1, TNFRSF14, SH2B1, FHIP2B, CROCC, ARHGAP33, FAM193B, MTMR9LP, TNK2, DNM2, HDAC7, SH3GLB2, HIP1R, CCDC88B,
NPIPA1, AC255361.1, MZF1, SAFB2, LRCH4, GGA3, RALGDS, TYK2, EHBP1L1, ABTB1, PITPNM2, NSUN5P1, EGFL7, RASGRP2, WASH6P, GAK, NPEPL1, ADCY4, PILRB, XRCC3, LIMS2, POLM, JMJD7-PLA2G4B, CHRD, CYTH1,
MED15, APBB3, MAU2, DCAF15, PKN3, GSDMD, TAOK2, CYBC1, RASIP1, NPDC1, RTEL1-TNFRSF6B, ZNF783, RGL2, RHOT2, BCAM, SIPA1, NISCH, IFFO1, DIDO1, GIT1, CCDC88C, CRIP2, EML3, TEPSIN, CCNL2,
SF1, LAMA5, ADGRG1, MCF2L, TMEM255B, INO80E, HSF4, ZNF316, CLK2, DCHS1, LGI4, EGFL8, SEMA4C, HDAC10, PLCG1, ZSCAN18, NXF1, IRF3, CENPT, COL18A1, TINAGL1, KANK3, ECE1, RHPN1, CDK9,
CPLX1, ATG16L2, WASH2P, INF2, KLHDC4, PACS2, ITGB4, LZTR1, GABBR1, CSNK1D, PHF2, SH2D3C, AKNA, ALS2CL, TRIP10, UCKL1, CDK11A, STARD3, SRRT, RAPGEF1, SOX13, FCHSD1, SLC12A7, CPSF1, TBC1D17,
FES, MAP4K2, KMT2B, MINK1, TMEM63A, MUS81, USP36, PHF1, KIF26A, PNKP, DOCK6, TMEM259, LCAT, INTS11, FAM229A, KDM2A, PLD2, PRR14, RAPGEF3, CLASRP, CAMTA2, TTLL3, KIFC2, PKD1P6, ADAMTS10,
AP1G2, PER1, MLXIP, MAP3K14, PI4KAP2, STAT6, JAG2, WWC3, PLA2G6, IKBKB, PHYKPL, TRIM47, PML, MUM1, SEMA6B, KAT2A, PXN, ATN1, SUN2, PLEKHG5, CSNK1E, SYVN1, SAP25, FLYWCH1, NLRP1,
WDR90, CXXC1, ACIN1, RP4-800G7.2, EME2, ULK1, MAFK, SIGIRR, NRBP2, TCF25, NOXA1, ABCA7, MAP3K3, LEMD2, MBD1, DAB2IP, NOTCH4, STX16-NPEPL1, LYL1, TBKBP1, BAHCC1, TCIRG1, NFKBID, RNF31, MTA1,
ULK3, SPSB3, PLA2G4B, SRRM2, FGFR1, RGS11, POU6F1, STAB1, CNOT12, STARD8, ILF3, EGLN2, ABR, MED12, SCNN1D, HDAC6, SLC25A29, HYAL2, CEP164, NUMA1, BRD2, HSPA12B, DGKZ, TTC7A, ARHGEF17,
SETD1B, PPIL2, ADAM15, PPP1R12C, RP5-966M1.6, USHBP1, LMBR1L, ZNF76, MYO7B, TAMALIN, CRTC1, SLC9A8, LZTS2, SLC12A9, TIE1, UBA7, MAML1, LAMB2, FBRSL1, BICRA, BRD1, ATXN2L, NOS3, KIFC3, SUGP2,
NPIPB3, CABIN1, DGCR8, PHLDB1, CRAMP1, ARAP3, ZBTB46, CASKIN2, ROBO4, TNFAIP2, REXO1, PLXND1, SETD1A, CBFA2T3, CHKB, HSPG2, NOTCH1, PCED1A, CCAR2, FBRS, MROH5, RP11-274B21.3, PLVAP, RHBDF2, VSIR
